Organism: Caenorhabditis elegans
Source: WormEnrichr library Coexpression Predicted GO Biological Process 2018
Set type: genes predicted for the term from their co-expression with genes already linked to it

Genes (200):
abt-1, abt-5, acdh-8, acl-13, alg-3, alg-4, anp-1, ant-1.3, ant-1.4, aqp-3, B0207.7, B0218.5, B0524.2, C02G6.2, C03C10.2, C05C12.1, C06A8.6, C08F8.6, C09D4.3, C10G11.8, C14A4.13, C14C10.1, C18H7.4, C25A8.5, C27A7.5,
C27D6.11, C27D8.1, C28A5.6, C28F5.4, C33F10.12, C34B2.3, C35E7.10, C49C8.1, C50F4.10, C55B7.10, C55C3.4, C56A3.8, C56G2.5, catp-4, cbs-2, cdc-25.4, clp-3, clp-6, cnnm-4, cnnm-5, cpb-1, cpb-2, cul-3, cyc-2.2, cyn-2,
cysl-4, D2024.1, D2045.5, dhhc-12, dot-1.3, elo-7, elo-8, F21F3.2, F22B3.8, F23C8.7, F23C8.8, F25F2.1, F26A1.3, F26A1.4, F26E4.5, F32B4.2, F33D11.7, F35C11.3, F36H12.9, F37A4.5, F38E1.3, F41G3.5, F53C3.1, F56F4.3, F57B9.8,
F59A3.8, F59A6.4, fer-1, fis-1, fog-3, frk-1, gcy-12, gcy-2, glna-3, glo-4, gskl-2, gsp-3, gsp-4, H05L14.1, hcp-2, hecw-1, his-70, K06H7.8, K07A3.3, K09B11.5, K09E4.1, K11C4.1, kin-14, kin-21, kin-24,
kin-26, kin-35, kin-5, kmo-2, M05D6.1, M7.7, marc-1, marc-2, mctp-1, mib-1, mps-3, msp-38, msp-77, nape-2, ncr-2, nkb-2, pck-3, R05H5.4, R10D12.10, R11E3.1, R13H9.6, rnh-1.1, rpn-6.2, scrm-5, scrm-6,
scrm-7, scrm-8, snf-10, snf-2, snf-5, snf-7, snf-9, spe-10, spe-12, spe-15, spe-17, spe-19, spe-21, spe-4, spe-41, spe-5, spe-55, spe-6, spe-8, sulp-6, T05A7.6, T05C12.1, T05F1.8, T06C10.3, T09B4.7,
T11F8.4, T15B12.2, T19D12.5, T21G5.1, T25B9.4, T25B9.5, tag-191, tag-314, tag-344, ttbk-2.1, ttbk-2.2, ttbk-8.1, ttbk-8.2, twk-37, uggt-2, W01B6.5, W02B12.12, W03A5.1, W03G9.5, W06F12.3, wht-4, wht-5, wht-6, wht-8, Y106G6D.4,
Y106G6E.1, Y116A8C.24, Y38H8A.4, Y39G8C.2, Y43C5B.2, Y47G6A.13, Y52D5A.2, Y65B4A.9, Y69E1A.3, Y69F12A.1, Y71F9AL.2, Y71G12B.27, Y92H12A.2, ZC581.2, ZC581.7, ZK1251.3, ZK354.2, ZK354.6, ZK507.1, ZK507.3, ZK596.2, ZK622.1, ZK666.8, ZK945.8, ZK970.8

Set: peptidyl-tyrosine autophosphorylation (GO:0038083)
